Organism: Drosophila melanogaster
Source: FlyBase gene groups

Members (2):
- Ae2 (Anion exchanger 2)
- Ndae1 (Na[+]-driven anion exchanger 1)

Gene group: Slc4 family of bicarbonate transporters (SLC4)
Identifier: FBgg0000689
Parent terms: subgroup of Transmembrane carrier proteins (SLC)
